Organism: Schizosaccharomyces pombe
Source: Gene Ontology annotations
Aspect: molecular function
Evidence codes: EXP inferred from experiment; IDA direct assay; IEA electronic annotation; TAS traceable author statement

Genes annotated directly (2):
- hsp90 (Hsp90 chaperone): enables, IDA PMID:23664927; EXP (has input tra1) PMID:31748520; EXP (has input tas3) PMID:32499408; EXP (has input poz1) PMID:32499408; 7 more
- ssc1 (chaperone Ssc1): enables, EXP (part of [2Fe-2S] cluster assembly) PMID:26545917

Genes annotated directly: enables, IEA (9):
- cct2 (chaperonin-containing T-complex beta subunit Cct2)
- cct8 (chaperonin-containing T-complex theta subunit Cct8)
- cct7 (chaperonin-containing T-complex eta subunit Cct7)
- cct5 (chaperonin-containing T-complex epsilon subunit Cct5)
- cct4 (chaperonin-containing T-complex delta subunit Cct4)
- mcp60 (protein Mcp60)
- cct3 (chaperonin-containing T-complex gamma subunit Cct3)
- cct6 (chaperonin-containing T-complex zeta subunit Cct6)
- cct1 (chaperonin-containing T-complex alpha subunit Cct1)

GO term: ATP-dependent protein folding chaperone
Binding to a protein or a protein-containing complex to assist the protein folding process, driven by ATP hydrolysis.
Identifier: GO:0140662
Parent terms: is a protein folding chaperone; is a ATP-dependent activity
